Relations of Homo sapiens PTX3 in MSigDB transcription factor motif sets, through Pathway Commons

PTX3 has its expression controlled by CEBPA.